Gene set: OCIAD1-AS1
Species: Homo sapiens
Database: Enrichr library lncHUB lncRNA Co-Expression
Set type: genes whose expression correlates most with the named gene across public RNA-seq samples
Resource: https://amp.pharm.mssm.edu/lnchub/

Genes (100):
ABHD18, AGO3, AGO4, ARID1B, ATAD2B, ATAD5, BDP1, BOD1L1, BPTF, BTAF1, CARF, CCDC200, CCDC62, CCNT2, CENPC, CHD9, CNTRL, DDX17, DNAJB14, EBLN2, ELF2, GOLGA8R, GPATCH2L, HAUS3, HEATR5B,
HELZ, HNRNPH1, INO80D, IREB2, ITGA4, KANSL1, KMT2A, KMT2D, KRABD2, LRRC37A, LRRC37B, MGA, MIS18BP1, MPHOSPH9, N4BP2, NKTR, NPIPB8, NPIPB9, NR2C2, OGT, PAN3, PDS5A, PGBD4, PHIP, PIKFYVE,
PKD2L2, PNISR, PROX2, PRP4K, RFX7, RPAP2, RSKR, S100PBP, SCAI, SENP7, SF3B1, SHPRH, SMARCAD1, SMG1, SON, SPN, SREK1, SRRM2, TAS2R10, TEC, TET2, TEX52, TNRC6B, TSSK4, TTBK2,
TUT4, TYW5, USP34, VPS13C, ZBTB34, ZFC3H1, ZGRF1, ZMYM6, ZNF141, ZNF169, ZNF207, ZNF221, ZNF292, ZNF326, ZNF333, ZNF439, ZNF445, ZNF493, ZNF573, ZNF660, ZNF70, ZNF708, ZNF808, ZNF81, ZNF852
